# PD091321

Organism: Homo sapiens
Source: Probes & Drugs

Targets (4):
- OPRD1 (opioid receptor delta 1): cellular pActivity 4.48
- OPRK1 (opioid receptor kappa 1): cellular pActivity 6.82
- OPRL1 (opioid related nociceptin receptor 1): cellular pActivity 7.51
- OPRM1 (opioid receptor mu 1): cellular pActivity 6.16
